Organism: Caenorhabditis elegans
Source: Alliance of Genome Resources disease annotations
Evidence codes: IEA electronic annotation

Associated genes (3):
- elpc-1 (Elongator complex protein 1): implicated via orthology, IEA based on Elp1 (Mmu)
- aex-6 (small monomeric GTPase): implicated via orthology, IEA based on Rab27a (Mmu)
- rle-1 (Regulation of longevity by E3 ubiquitin-protein ligase): implicated via orthology, IEA based on RC3H1 (Hsa)

Further genes annotated to more specific terms (3):
F54G2.1, hum-2, unc-18

Disease: hemophagocytic lymphohistiocytosis
A lymphatic system disease that is characterized by an expansion of the monocyte-macrophage population and intense hemophagocytosis. It can occur de novo, but more often occurs in the setting of another disorder, usually an infection or a malignancy. A clinical picture of fever, hepatosplenomegaly, lymphadenopathy and peripheral pancytopenia. The morphologic hallmark of this syndrome is the phagocytosis of hematopoietic elements by morphologically normal macrophages.
Identifier: DOID:0050120
Synonyms: haemophagocytic syndrome; hemophagocytic lymphohistiocytoses; hemophagocytic syndrome; hemophagocytic syndromes; HPLH; HPS
Parent terms: is a non-Langerhans-cell histiocytosis
Child terms with annotated genes: Griscelli syndrome (2); Familial Hemophagocytic Lymphohistiocytoses (2)
